# Cation-coupled Chloride cotransporters

Organism: Homo sapiens
Source: Harmonizome dataset Reactome Pathways 2014
Set type: pathway

Genes (7):
- SLC12A1 (solute carrier family 12 member 1)
- SLC12A2 (solute carrier family 12 member 2)
- SLC12A3 (solute carrier family 12 member 3)
- SLC12A4 (solute carrier family 12 member 4)
- SLC12A5 (solute carrier family 12 member 5)
- SLC12A6 (solute carrier family 12 member 6)
- SLC12A7 (solute carrier family 12 member 7)

Link: http://www.reactome.org/PathwayBrowser/#/R-HSA-426117
